Organism: Homo sapiens
Source: Harmonizome dataset GeneRIF Biological Term Annotations
Set type: biological term
Association: gene-biological term associations from literature-supported statements describing functions of genes
Measurement: association by literature curation

Genes (49):
- ADGRE5 (adhesion G protein-coupled receptor E5)
- AKT1 (AKT serine/threonine kinase 1)
- APEX1 (apurinic/apyrimidinic endodeoxyribonuclease 1)
- BAG4 (BAG cochaperone 4)
- CASP10 (caspase 10)
- CASP8 (caspase 8)
- CASP8AP2 (caspase 8 associated protein 2)
- CASP9 (caspase 9)
- CD40 (CD40 molecule)
- CD55 (CD55 molecule (Cromer blood group))
- CFLAR (CASP8 and FADD like apoptosis regulator)
- EGFR (epidermal growth factor receptor)
- EIF2AK3 (eukaryotic translation initiation factor 2 alpha kinase 3)
- EPO (erythropoietin)
- EZR (ezrin)
- FADD (Fas associated via death domain)
- FAS (Fas cell surface death receptor)
- FASLG (Fas ligand)
- FOXP3 (forkhead box P3)
- IL7 (interleukin 7)
- ITGAV (integrin subunit alpha V)
- ITGB3 (integrin subunit beta 3)
- MAPK8 (mitogen-activated protein kinase 8)
- MIR124-1 (microRNA 124-1)
- MIR200C (microRNA 200c)
- MIR34A (microRNA 34a)
- MIRLET7A1 (microRNA let-7a-1)
- NBN (nibrin)
- NCF1 (neutrophil cytosolic factor 1)
- NFKB1 (nuclear factor kappa B subunit 1)
- NOS1 (nitric oxide synthase 1)
- NUAK2 (NUAK family kinase 2)
- PAWR (pro-apoptotic WT1 regulator)
- PIK3CA (phosphatidylinositol-4,5-bisphosphate 3-kinase catalytic subunit alpha)
- PIK3R1 (phosphoinositide-3-kinase regulatory subunit 1)
- PTBP1 (polypyrimidine tract binding protein 1)
- PTPN13 (protein tyrosine phosphatase non-receptor type 13)
- RBM17 (RNA binding motif protein 17)
- RET (ret proto-oncogene)
- ROCK1 (Rho associated coiled-coil containing protein kinase 1)
- SRSF7 (serine and arginine rich splicing factor 7)
- STAT5A (signal transducer and activator of transcription 5A)
- TNFRSF10A (TNF receptor superfamily member 10a)
- TNFRSF10B (TNF receptor superfamily member 10b)
- TNFRSF1A (TNF receptor superfamily member 1A)
- TNFSF10 (TNF superfamily member 10)
- TP53 (tumor protein p53)
- TRAF2 (TNF receptor associated factor 2)
- YES1 (YES proto-oncogene 1, Src family tyrosine kinase)

Gene set: cd95
